OSAJIN
Homo sapiens, Probes & Drugs

Targets (31):
- RORC (RAR related orphan receptor C): biochemical pActivity 4.55
- PTPN1 (protein tyrosine phosphatase non-receptor type 1): biochemical pActivity 4.57
- ALOX15 (arachidonate 15-lipoxygenase): biochemical pActivity 4.8
- NEU1 (neuraminidase 1): biochemical pActivity 5.5
- SKA: biochemical pActivity 6.06
- CYP3A4 (cytochrome P450 family 3 subfamily A member 4): biochemical pActivity 4.6
- ALDH1A1 (aldehyde dehydrogenase 1 family member A1): biochemical pActivity 4.5
- LMNA (lamin A/C): biochemical pActivity 4.45
- HDAC5 (histone deacetylase 5): cellular pActivity 5.18
- GAA (alpha glucosidase): biochemical pActivity 4.9
- HDAC2 (histone deacetylase 2): cellular pActivity 5.18
- USP2 (ubiquitin specific peptidase 2): biochemical pActivity 4.8
- HDAC10 (histone deacetylase 10): cellular pActivity 5.18
- HDAC1 (histone deacetylase 1): cellular pActivity 5.18
- HTT (huntingtin): biochemical pActivity 4.8
- TP53 (tumor protein p53): biochemical pActivity 4.5
- MAPT (microtubule associated protein tau): biochemical pActivity 4.7
- REP: biochemical pActivity 5.41
- POLB (DNA polymerase beta): biochemical pActivity 4.8
- HDAC11 (histone deacetylase 11): cellular pActivity 5.18
- HDAC3 (histone deacetylase 3): cellular pActivity 5.18
- FTL (ferritin light chain): biochemical pActivity 4.95
- HDAC4 (histone deacetylase 4): cellular pActivity 5.18
- HDAC6 (histone deacetylase 6): cellular pActivity 5.18
- HDAC8 (histone deacetylase 8): cellular pActivity 5.18
- MEN1 (menin 1): biochemical pActivity 5.0
- HDAC7 (histone deacetylase 7): cellular pActivity 5.18
- MAPK1 (mitogen-activated protein kinase 1): biochemical pActivity 4.55
- NPSR1 (neuropeptide S receptor 1): biochemical pActivity 5.0
- HDAC9 (histone deacetylase 9): cellular pActivity 5.18
- KMT2A (lysine methyltransferase 2A): biochemical pActivity 5.0
